# Terf2ip (telomeric repeat binding factor 2, interacting protein) (part 2 of 2)

Organism: Mus musculus
Source: TFLink, small- and large-scale evidence

Targets, continued:
Mpped2, Mprip, Mpst, Mpz, Mras, Mrgbp, Mrgprf, Mrm1, Mrm2, Mroh1, Mrpl1, Mrpl10, Mrpl11, Mrpl12, Mrpl13, Mrpl14, Mrpl15, Mrpl16, Mrpl18, Mrpl2, Mrpl20, Mrpl22, Mrpl23, Mrpl28, Mrpl30,
Mrpl35, Mrpl36, Mrpl38, Mrpl39, Mrpl40, Mrpl43, Mrpl44, Mrpl45, Mrpl47, Mrpl48, Mrpl51, Mrpl52, Mrpl53, Mrpl58, Mrpl9, Mrps10, Mrps15, Mrps16, Mrps18a, Mrps18b, Mrps18c, Mrps23, Mrps26, Mrps27, Mrps28,
Mrps30, Mrps31, Mrps33, Mrps34, Mrps35, Mrps5, Mrps6, Mrps7, Mrtfa, Mrto4, Ms4a14, Ms4a8a, Msantd3, Msh2, Msh3, Msh5, Msh6, Msl2, Msl3, Msl3l2, Msrb2, Msrb3, Mt-Cyb, Mt1, Mta1,
Mtarc2, Mtbp, Mtch1, Mtcl1, Mtco2, Mterf1a, Mterf3, Mterf4, Mtf2, Mtfr1, Mtfr1l, Mtfr2, Mtg2, Mthfd2, Mthfd2l, Mthfr, Mtif2, Mtif3, Mtm1, Mtmr2, Mtmr4, Mtmr6, Mtmr9, Mtnd1, Mtnd2,
Mtnd3, Mtnd4, Mtnd4l, Mtpn, Mtres1, Mtrf1l, Mtss1, Mtss2, Mttp, Mturn, Mtus1, Mtx1, Mtx3, Muc1, Mus81, Mutyh, Mvb12a, Mvd, Mvk, Mx2, Mxd1, Mxd3, Mxd4, Mxi1, Mxra8,
Myadm, Mycbp, Mycbp2, Mycn, Myd88, Myf6, Myg1, Myl12a, Myl4, Mynn, Myo10, Myo18a, Myo19, Myo1e, Myo1g, Myo1h, Myo5a, Myo9a, Myocd, Myof, Mypop, Mysm1, Myzap, N4bp1, N4bp2l2,
N4bp3, Naa10, Naa15, Naa20, Naa25, Naa35, Naa38, Naa50, Naa80, Nab2, Nacad, Nacc1, Nacc2, Nadk, Nadk2, Nadsyn1, Nae1, Naf1, Nanos3, Nanp, Nap1l1, Nap1l4, Napa, Napepld, Napg,
Naprt, Narf, Nars2, Nasp, Nat10, Nat3, Nat8f1, Natd1, Nav1, Nav2, Nav3, Nbea, Nbeal1, Nbn, Nbr1, Ncam1, Ncapd2, Ncbp1, Ncbp2, Ncbp2as2, Ncbp3, Nceh1, Ncf1, Nck1, Nckap5l,
Nckipsd, Ncln, Ncoa4, Ncoa5, Ndc1, Ndc80, Ndor1, Ndrg3, Ndufa10, Ndufa11, Ndufa12, Ndufa5, Ndufa9, Ndufab1, Ndufaf1, Ndufaf2, Ndufaf3, Ndufaf4, Ndufaf5, Ndufaf7, Ndufb2, Ndufb7, Ndufb8, Ndufb9, Ndufc1,
Ndufc2, Ndufs1, Ndufs2, Ndufs3, Ndufs4, Ndufs7, Ndufs8, Ndufv1, Ndufv2, Neb, Necab2, Necab3, Necap1, Necap2, Nedd1, Nedd4, Negr1, Neil1, Nek1, Nek10, Nek11, Nek2, Nek3, Nek5, Nelfa,
Nelfcd, Nelfe, Nemf, Nemp1, Nes, Net1, Neu2, Neurl1a, Neurl4, Nexn, Nf2, Nfat5, Nfatc2ip, Nfe2l1, Nfix, Nfkb2, Nfkbib, Nfkbie, Nfkbil1, Nfkbiz, Nfs1, Nfu1, Nfx1, Nfxl1, Nfya,
Nfyb, Nfyc, Ngdn, Ngf, Nhej1, Nherf2, Nhlrc3, Nhsl2, Niban2, Nicn1, Nicol1, Nif3l1, Ninj1, Ninl, Nipsnap2, Nisch, Nit1, Nit2, Nkain1, Nkg7, Nkiras2, Nlgn2, Nlk, Nlrc3, Nlrx1,
Nmbr, Nme1, Nme6, Nme7, Nmi, Nmnat1, Nmnat2, Nmnat3, Nmral1, Nmur1, Nnt, Noa1, Noazfp, Nob1, Noc2l, Noc3l, Noc4l, Noct, Nol11, Nol4, Nol4l, Nol7, Nolc1, Nomo1, Nop14,
Nop16, Nop56, Nop58, Notch1, Notum, Noxo1, Npas2, Npc1, Npepps, Nphp3, Nphp4, Nphs1, Npl, Nploc4, Npm3, Npnt, Npr1, Npr2, Npr3, Nprl3, Nptx1, Nptxr, Npy2r, Nr1d1, Nr1d2,
Nr1h3, Nr2c2, Nr2c2ap, Nr2f6, Nr4a1, Nr4a2, Nr4a3, Nradd, Nras, Nrbp1, Nrdc, Nrde2, Nrf1, Nrg1, Nrg2, Nrip1, Nrk, Nrxn2, Nsa2, Nsd3, Nsfl1c, Nsl1, Nsmce1, Nsmce2, Nsmce4a,
Nsmf, Nsrp1, Nsun2, Nsun3, Nsun5, Nsun7, Nt5c, Nt5c3, Nt5c3b, Nt5e, Ntan1, Nthl1, Ntmt1, Ntn3, Ntrk1, Nuak1, Nubp2, Nucb1, Nucleolin, Nudcd2, Nudt1, Nudt13, Nudt16l1, Nudt17, Nudt18,
Nudt2, Nudt22, Nudt3, Nudt5, Nudt6, Nudt9, Nuf2, Nufip2, Nup107, Nup133, Nup153, Nup155, Nup160, Nup205, Nup210l, Nup35, Nup37, Nup42, Nup43, Nup54, Nup58, Nup85, Nup88, Nupr1, Nusap1,
Nwd1, Nxf1, Nxpe3, Nxph1, Nxt2, Nyap1, Nynrin, Nyx, Oard1, Oasl1, Oaz1, Oaz2, Oaz3, Ocel1, Odad3, Odad4, Odf2, Oga, Ogdhl, Ogfr, Oip5, Olfm4, Olfml2a, Olfml3, Oma1,
Omd, Opa1, Opa3, Opn1mw, Opn1sw, Oprd1, Or13p8, Or1j19, Or2ad1, Or2g1, Or2h1b, Or2h2, Or4c52, Or4d1, Or52ab7, Or52b4, Or5al7, Or5k8, Or6d13, Or6y1, Or7d10, Or9g4b, Orai1, Orai2, Orc1,
Orc4, Ormdl3, Osbpl10, Osbpl1a, Osbpl2, Osbpl3, Osbpl5, Osbpl7, Osbpl9, Oscp1, Oser1, Ost4, Ostc, Otof, Otos, Otub1, Otud3, Otud4, Otud7b, Otulin, Ovca2, Ovol1, Oxct1, Oxnad1, Oxr1,
Oxsm, Oxt, P2rx3, P2rx4, P2rx5, P2ry1, P3h3, P4ha1, P4hb, P4htm, Pa2g4, Pabir1, Pabir2, Pabpc1, Pacc1, Pacrg, Pacrgl, Pacs1, Pacsin2, Pafah1b1, Pafah1b2, Pafah2, Pag1, Pagr1a, Pah,
Paics, Paip2, Paip2b, Pak1ip1, Palb2, Pald1, Palld, Pals2, Pam, Pan2, Pank1, Pank2, Pank3, Pank4, Paox, Pappa2, Paqr4, Pard3, Park7, Parl, Parm1, Parn, Parp11, Parp3, Parp4,
Parp8, Parp9, Parpbp, Pars2, Parva, Pask, Pate2, Patj, Patl1, Patz1, Pawr, Pax2, Pax3, Paxip1, Pbk, Pbld1, Pbld2, Pbrm1, Pbx1, Pbx4, Pbxip1, Pcbd1, Pcbd2, Pcbp1, Pcbp2,
Pcbp3, Pccb, Pcdh1, Pcdh18, Pcdh19, Pcdh7, Pcdh9, Pcdha3, Pced1a, Pcf11, Pcgf1, Pcgf2, Pcid2, Pcif1, Pck2, Pcm1, Pcmt1, Pcmtd1, Pcmtd2, Pcnp, Pcnx2, Pcnx3, Pcolce, Pcolce2, Pcyox1,
Pcyox1l, Pcyt1a, Pcyt2, Pdap1, Pdcd11, Pdcd2, Pdcd4, Pdcd6ip, Pdcd7, Pdcl3, Pde10a, Pde1a, Pde4c, Pde5a, Pde7a, Pdgfa, Pdgfc, Pdgfra, Pdhx, Pdik1l, Pdk3, Pdlim4, Pdlim7, Pdp2, Pdpn,
Pdrg1, Pds5a, Pdxk, Pdxp, Pdzd11, Pdzd2, Pdzd7, Pdzd8, Pdzrn3, Peak1, Pear1, Peli2, Peli3, Pelo, Pemt, Penk, Pet100, Pet117, Pex1, Pex12, Pex13, Pex16, Pex19, Pex3, Pex5,
Pex6, Pfdn1, Pfdn2, Pfdn4, Pfkfb2, Pfkfb3, Pfkfb4, Pfkl, Pfn2, Pfn4, Pgam5, Pgap2, Pgd, Pgghg, Pggt1b, Pgm2, Pgm2l1, Pgpep1, Pgs1, Phactr1, Phactr4, Phax, Phb1, Phb2, Phc3,
Pheta2, Phf12, Phf21a, Phf23, Phf5a, Phf7, Phf8, Phgdh, Phip, Phkb, Phkg1, Phlda3, Phldb2, Phlpp1, Phospho2, Phtf1, Phtf2, Phyh, Phyhd1, Phykpl, Pi4k2a, Pi4kb, Pianp, Pias3, Picalm,
Pick1, Pidd1, Pierce2, Piezo1, Piga, Pigc, Pigh, Pigm, Pigo, Pigp, Pigu, Pih1d1, Pik3c2a, Pik3ca, Pik3cd, Pik3ip1, Pik3r2, Pikfyve, Pim3, Pimreg, Pin1, Pin4, Pip4p1, Pip5k1c, Pip5kl1,
Pisd, Pitpnb, Pitpnm3, Pitrm1, Pitx3, Pja1, Pkia, Pkmyt1, Pkn2, Pknox2, Pla1a, Pla2g1b, Pla2g4b, Pla2g4e, Pla2g4f, Pla2g6, Pla2g7, Pla2r1, Plaat3, Plaur, Plcb1, Plcd3, Plcg1, Plch2, Pld2,
Pld6, Plec, Plekha1, Plekhb2, Plekhf2, Plekhg2, Plekhg4, Plekhg5, Plekhm2, Plgrkt, Plin2, Plin3, Plk3, Pllp, Plpp2, Plpp3, Plpp5, Plppr2, Plscr1, Plscr1l1, Plscr3, Pltp, Plxna3, Plxnb1, Pm20d1,
Pmepa1, Pmf1, Pml, Pmm1, Pmm2, Pmpcb, Pms2, Pmvk, Pnisr, Pnkd, Pnn, Pnpla2, Pnpla6, Pnrc2, Poc1a, Pofut2, Poglut2, Pola2, Polb, Pold1, Pold3, Poldip3, Pole3, Pole4, Polg,
Polg2, Poll, Polm, Poln, Polr1b, Polr1g, Polr2a, Polr2b, Polr2e, Polr2f, Polr2h, Polr2i, Polr2j, Polr2m, Polr3b, Polr3d, Polr3e, Polr3f, Polr3g, Polr3gl, Polr3h, Polrmt, Pom121, Pom121l2, Pomgnt1,
Pomgnt2, Pomk, Pomt1, Pon2, Pop1, Pop5, Pop7, Por, Porcn, Pou3f1, Ppa2, Ppan, Ppard, Ppat, Ppcdc, Ppcs, Ppdpf, Ppfia3, Ppfibp1, Ppie, Ppif, Ppig, Ppih, Ppil1, Ppil2,
Ppil3, Ppil4, Ppip5k2, Ppm1f, Ppm1g, Ppm1l, Ppox, Ppp1ca, Ppp1cb, Ppp1cc, Ppp1r10, Ppp1r11, Ppp1r12c, Ppp1r13l, Ppp1r14b, Ppp1r15b, Ppp1r16a, Ppp1r18, Ppp1r21, Ppp1r3f, Ppp1r7, Ppp1r9a, Ppp1r9b, Ppp2r2a, Ppp2r3d,
Ppp2r5b, Ppp2r5e, Ppp3r1, Ppp4r3b, Ppp6c, Ppp6r3, Pprc1, Ppwd1, Ppy, Pradc1, Prc1, Prcc, Prcp, Prdm1, Prdm15, Prdm16, Prdm4, Prdm9, Prdx6, Prdx6b, Preb, Prep, Prepl, Prg2, Prickle2,
Prim2, Primpol, Prkaca, Prkacb, Prkag1, Prkag2, Prkar1b, Prkcd, Prkcg, Prkcsh, Prkcz, Prkd1, Prkdc, Prkg2, Prkn, Prkrip1, Prlr, Prmt2, Prmt3, Prmt5, Prmt6, Prmt7, Prob1, Prorsd1, Proser1,
Prpf18, Prpf3, Prpf31, Prpf38a, Prpf38b, Prpf40a, Prpf40b, Prpf4b, Prpsap1, Prr14, Prr14l, Prr15l, Prr22, Prr29, Prr3, Prrc2a, Prrg4, Prrt2, Prrx1, Prss16, Prss32, Prtn3, Prune1, Prune2, Prx,
Psap, Psat1, Psd, Psen2, Psma6, Psmb2, Psmb3, Psmb4, Psmb6, Psmb7, Psmb9, Psmc1, Psmc3, Psmc3ip, Psmc5, Psmc6, Psmd1, Psmd11, Psmd12, Psmd14, Psmd2, Psmd4, Psmd5, Psmd7, Psmd8,
Psmd9, Psme1, Psme2, Psme4, Psmf1, Psmg1, Psmg3, Psmg4, Psph, Ptbp1, Ptbp2, Ptbp3, Ptcd1, Ptch2, Ptdss1, Pten, Ptges3, Ptges3l, Ptgfrn, Ptgr1, Pthlh, Ptk2, Ptms, Ptn, Ptp4a2,
Ptp4a3, Ptpa, Ptpn11, Ptpn13, Ptpn14, Ptpn2, Ptpn22, Ptpn3, Ptpn4, Ptpn6, Ptpn7, Ptprj, Ptprk, Ptrh1, Pts, Pttg1, Pum2, Pum3, Purg, Pus1, Pus10, Pus3, Pusl1, Pvr, Pwwp2a,
Pwwp2b, Pwwp3a, Pwwp3b, Pxk, Pxn, Pxylp1, Pycr2, Pycr3, Pygm, Pygo2, Pym1, Pyroxd1, Pyroxd2, Qars1, Qdpr, Qpctl, Qrfprl, Qrich2, Qser1, Qsox1, Qsox2, Qtrt2, R3hcc1, R3hcc1l, R3hdm1,
R3hdm2, Rab11a, Rab11b, Rab11fip2, Rab11fip3, Rab13, Rab14, Rab18, Rab1a, Rab20, Rab21, Rab22a, Rab23, Rab24, Rab27a, Rab28, Rab29, Rab2b, Rab31, Rab33a, Rab33b, Rab34, Rab36, Rab3a, Rab3gap1,
Rab3gap2, Rab3il1, Rab3ip, Rab40c, Rab43, Rab5a, Rab5b, Rab5c, Rab5if, Rab7, Rab8a, Rab8b, Rabac1, Rabep1, Rabep2, Rabgap1l, Rabggta, Rabl3, Rad1, Rad18, Rad21, Rad23a, Rad23b, Rad50, Rad51ap1,
Rad51d, Rad54b, Rad54l, Rad54l2, Rad9a, Rae1, Raet1d, Raf1, Rai14, Ralbp1, Ralgapb, Ralgds, Ralgps1, Ramacl, Ramp1, Ramp3, Ran, Ranbp1, Ranbp10, Ranbp2, Ranbp3, Rangap1, Rap1gap, Rap2a, Rapgef2,
Rapgef3, Rapgef6, Raph1, Rara, Rarg, Rasa1, Rasa4, Rasal1, Rasal2, Rasal3, Rasgrf2, Rasgrp1, Rasgrp2, Rasl10a, Rasl12, Rassf1, Rassf2, Rassf3, Rassf5, Rassf7, Rassf8, Raver1, Rb1, Rbak, Rbbp4,
Rbbp6, Rbbp7, Rbbp9, Rbck1, Rbfox3, Rbis, Rbks, Rbl2, Rbm10, Rbm12, Rbm12b1, Rbm15, Rbm15b, Rbm18, Rbm25, Rbm33, Rbm34, Rbm38, Rbm39, Rbm41, Rbm45, Rbm48, Rbm4b, Rbm5, Rbm6,
Rbm8a, Rbms1, Rbp2, Rbp4, Rbpj, Rbx1, Rc3h2, Rcan1, Rcan3, Rcbtb2, Rcc1, Rccd1, Rchy1, Rcn2, Rcor2, Rd3, Rdh13, Rdh5, Rdm1, Recql, Recql4, Recql5, Reep3, Reep4, Rela,
Rell1, Reln, Repin1, Rer1, Rere, Rest, Retreg2, Retreg3, Rev1, Rex1bd, Rexo1, Rexo2, Rexo4, Rfc2, Rffl, Rfk, Rft1, Rftn2, Rfwd3, Rfx1, Rfx2, Rfx3, Rfx4, Rfx5, Rfx7,
Rfxank, Rfxap, Rgs12, Rgs16, Rgs19, Rgs2, Rgs9, Rhag, Rhbdd1, Rhbdd2, Rhbdd3, Rheb, Rhebl1, Rhno1, Rhobtb1, Rhobtb3, Rhof, Rhoh, Rhoq, Rhot1, Rhou, Rhpn1, Rhpn2, Ribc1, Rida,
Rif1, Rigi, Riiad1, Rilp, Rilpl1, Rin1, Rin2, Rint1, Riok2, Ripk1, Ripk3, Ripor2, Rita1, Rlf, Rlim, Rmc1, Rmdn3, Rmi2, Rmnd1, Rmnd5a, Rnase4, Rnaseh2a, Rnasek, Rnd1, Rnd2,
Rnf10, Rnf11, Rnf111, Rnf122, Rnf123, Rnf126, Rnf128, Rnf13, Rnf135, Rnf139, Rnf14, Rnf141, Rnf144b, Rnf145, Rnf150, Rnf157, Rnf167, Rnf169, Rnf181, Rnf182, Rnf185, Rnf187, Rnf19b, Rnf2, Rnf212,
Rnf26, Rnf31, Rnf34, Rnf38, Rnf4, Rnf40, Rnf43, Rnf44, Rnf6, Rnf8, Rnft2, Rnmt, Rnpc3, Rnpepl1, Rnps1, Ro60, Robo3, Rock1, Rom1, Romo1, Ropn1, Ropn1l, Ror2, Rpap1, Rpe,
Rpf1, Rpf2, Rpgr, Rpgrip1l, Rpia, Rpl10a, Rpl13a, Rpl18, Rpl18a, Rpl19, Rpl21, Rpl22, Rpl22l1, Rpl23, Rpl23a, Rpl26, Rpl27, Rpl28, Rpl29, Rpl3, Rpl30, Rpl32, Rpl35, Rpl35a, Rpl36,
Rpl36a, Rpl37, Rpl39, Rpl5, Rpl7, Rpl7a, Rpl9, Rplp0, Rplp2, Rpn1, Rpp38, Rpp40, Rps12, Rps14, Rps16, Rps17, Rps18, Rps19, Rps19bp1, Rps2, Rps20, Rps26, Rps27, Rps27l, Rps29,
Rps3, Rps3a1, Rps5, Rps6, Rps6ka3, Rps6kb1, Rps6kb2, Rps6kc1, Rpsa, Rptor, Rpusd1, Rpusd4, Rras, Rrbp1, Rreb1, Rrm1, Rrm2b, Rrn3, Rrp12, Rrp15, Rrp8, Rrp9, Rrs1, Rsbn1l, Rsf1,
Rsl1, Rsl24d1, Rsph3a, Rsph9, Rspo2, Rspo4, Rsrc1, Rsrc2, Rsu1, Rtca, Rtcb, Rtel1, Rtf2, Rtkn, Rtl9, Rtn4, Rtn4ip1, Rtraf, Rubcn, Rufy1, Rufy3, Rundc1, Rundc3a, Rusc1, Rusc2,
Ruvbl1, Ruvbl2, Rwdd1, Rwdd3, Rwdd4a, Rxfp3, Rxra, Rxrb, Ryk, S100a11, S100a16, S100a3, S100a4, S100a6, S100pbp, S1pr1, S1pr2, Sac3d1, Sack1d, Sack1e, Sack1h, Sacm1l, Sag, Sall2, Sall4,
Samd12, Samd4, Samd8, Samm50, Sap25, Sap30bp, Sapcd1, Sapcd2, Sar1b, Sardh, Sarm1, Sart1, Sart3, Sash1, Sass6, Sat2, Satb2, Sbf1, Sbf2, Sbk1, Sbk3, Sbno1, Sbno2, Scaf1, Scaf11,
Scamp3, Scamp4, Scamp5, Scarb1, Sccpdh, Scfd2, Scgb1c1, Schip1, Scimp, Scml2, Scn2a, Scn3a, Scn8a, Scn9a, Scnn1a, Sco2, Scoc, Scp2, Scrn2, Scrn3, Scube3, Sdad1, Sdf2l1, Sdf4, Sdha,
Sdhaf3, Sdhc, Sdhd, Sdr16c5, Sdr39u1, Sds, Sec11c, Sec13, Sec14l1, Sec14l2, Sec14l4, Sec16a, Sec16b, Sec22c, Sec23b, Sec24a, Sec24b, Sec24d, Sec31a, Sec61a1, Sec61a2, Sec61bl, Sec62, Secisbp2l, Sectm1b,
Sel1l, Selenbp2, Selenof, Selenok, Selenom, Selenos, Selenow, Sem1, Sema3b, Sema3e, Sema3g, Sema4b, Sema4d, Sema4g, Sema7a, Senp1, Senp2, Senp3, Senp5, Senp6, Senp8, Sephs1, Sephs2, Septin11, Septin2,
Septin7, Serac1, Serf2, Serhl, Serinc1, Serinc3, Serinc4, Serp2, Serpinb1a, Serpinb6b, Serpinb9, Serpinf1, Set, Setd1b, Setd2, Setd3, Setd6, Setd7, Sf3a1, Sf3a3, Sf3b1, Sf3b2, Sf3b4, Sfi1, Sfmbt1,
Sfn, Sfpq, Sfr1, Sfrp1, Sfswap, Sft2d1, Sft2d2, Sftpb, Sfxn5, Sgf29, Sgk1, Sgms1, Sgms2, Sgsm2, Sgsm3, Sgtb, Sh2b1, Sh2b3, Sh2d1b1, Sh3bgrl2, Sh3bp1, Sh3bp5, Sh3d19, Sh3gl3, Sh3glb1,
Sh3glb2, Sh3kbp1, Sh3tc1, Sh3yl1, Sharpin, Shb, Shc2, Shc4, Shcbp1, Shcbp1l, Shisa5, Shisa7, Shisal2b, Shkbp1, Shld1, Shld2, Shmt1, Shmt2, Shq1, Shroom2, Siae, Sigmar1, Sik1, Sik2, Sik3,
Sil1, Sir2l1, Sirt2, Sirt4, Six1, Six5, Ska2, Skap2, Ski, Skic2, Skic3, Skida1, Skp1, Slain2, Slbp, Slc10a5, Slc15a4, Slc16a10, Slc16a11, Slc17a5, Slc17a6, Slc18a2, Slc19a2, Slc1a1, Slc1a3,
Slc1a4, Slc22a4, Slc22a8, Slc23a2, Slc25a1, Slc25a10, Slc25a11, Slc25a12, Slc25a14, Slc25a23, Slc25a24, Slc25a25, Slc25a28, Slc25a29, Slc25a3, Slc25a32, Slc25a34, Slc25a35, Slc25a36, Slc25a38, Slc25a39, Slc25a42, Slc25a45, Slc25a46, Slc25a53,
Slc26a6, Slc29a1, Slc29a2, Slc29a3, Slc2a1, Slc2a4, Slc30a3, Slc30a5, Slc30a9, Slc33a1, Slc35a2, Slc35a3, Slc35a4, Slc35a5, Slc35b1, Slc35b2, Slc35b4, Slc35e2, Slc35e3, Slc35f5, Slc35g2, Slc35h1, Slc36a1, Slc36a2, Slc37a2,
Slc37a3, Slc38a10, Slc38a2, Slc38a3, Slc39a1, Slc39a10, Slc39a11, Slc39a13, Slc39a3, Slc39a7, Slc3a2, Slc41a3, Slc43a1, Slc45a3, Slc45a4, Slc47a1, Slc48a1, Slc49a3, Slc4a10, Slc4a11, Slc4a1ap, Slc4a2, Slc4a8, Slc50a1, Slc52a2,
Slc5a10, Slc5a2, Slc5a6, Slc66a1, Slc67a2, Slc68a2, Slc6a17, Slc6a20a, Slc6a8, Slc71a2, Slc75a1, Slc7a1, Slc7a5, Slc7a6, Slc7a6os, Slc9a1, Slc9a5, Slc9a8, Slc9a9, Slc9b1, Slco1a4, Slco3a1, Slco5a1, Slf1, Slit2,
Slmap, Slpi, Slx4, Slx4ip, Slx9, Smad1, Smad3, Smad5, Smad6, Smad7, Smagp, Smarca1, Smarca4, Smarcb1, Smarcd3, Smarce1, Smc1b, Smc6, Smcr8, Smdt1, Smg5, Smg6, Smg8, Smg9, Smim11,
Smim12, Smim13, Smim14, Smim20, Smim30, Smim33, Smim40, Smim7, Smim8, Smn1, Smndc1, Smoc1, Smpd1, Smpd5, Smpdl3b, Smyd2, Smyd3, Smyd5, Snai2, Snap23, Snap91, Snapc1, Snapc3, Snapc4, Snapin,
Snca, Snd1, Snf8, Snrnp200, Snrnp25, Snrnp27, Snrnp35, Snrnp48, Snrnp70, Snrpa, Snrpd1, Snrpd2, Snrpd3, Snrpe, Snrpf, Snrpg, Sntb2, Snupn, Snw1, Snx11, Snx12, Snx14, Snx16, Snx17, Snx18,
Snx19, Snx21, Snx25, Snx27, Snx32, Snx5, Snx7, Snx9, Soat2, Socs2, Socs3, Socs5, Son, Sorbs2, Sord, Sox21, Sox4, Sox8, Sp2, Sp6, Spa17, Spaca3, Spag6, Spag7, Spag9,
Sparc, Spart, Spast, Spata2, Spata33, Spata6, Spata7, Spcs1, Spdef, Spdye4b, Spg11, Spg7, Spink10, Spint1, Spmip8, Spns1, Spns2, Spout1, Sppl2b, Spred1, Spred2, Spring1, Sprtn, Spry1, Spryd3,
Spryd4, Spsb3, Sptan1, Sptbn4, Sptlc1, Spty2d1, Sqle, Sqstm1, Sra1, Srcap, Srd5a1, Srd5a2, Srebf1, Srek1ip1, Srgap3, Srgn, Srp19, Srp68, Srp72, Srp9, Srpra, Srr, Srrm1, Srrm2, Srrm3,
Srrm4, Srsf1, Srsf19, Srsf4, Srsf5, Srsf7, Srsf9, Ss18, Ssb, Ssbp1, Ssc4d, Ssc5d, Ssh1, Ssh2, Ssh3, Ssmem1, Sspn, Ssr1, Ssr2, Ssr4, Ssrp1, St3gal2, St3gal4, St6galnac2, St6galnac6,
St7l, St8sia1, St8sia6, Stab1, Stac3, Stag1, Stam, Stap2, Stard13, Stard5, Stard7, Stard9, Stat5a, Stau1, Stau2, Steap1, Steap2, Stim1, Stim2, Stk10, Stk11, Stk11ip, Stk16, Stk25, Stk33,
Stk38, Stk38l, Stk39, Stk40, Stkld1, Stmn1, Stn1, Stom, Stoml1, Stoml2, Ston1, Stpg1, Stpg2, Stra6, Stra6l, Strbp, Strn, Strn3, Strn4, Stt3a, Stt3b, Stum, Stx12, Stx16, Stx18,
Stx1a, Stx4a, Stx5a, Stx8, Stxbp1, Stxbp2, Stxbp3, Stxbp4, Styk1, Styx, Sucla2, Suclg1, Suds3, Sufu, Sugp1, Sugp2, Sulf1, Sult6b1, Sumf1, Sumo3, Sun2, Suox, Supt16, Supt4a, Supt5,
Supt6, Supt7l, Supv3l1, Surf6, Susd6, Suz12, Sv2a, Swi5, Syce2, Syde2, Syk, Sympk, Syn3, Syne1, Syne2, Syne3, Syngap1, Synm, Synpo, Sys1, Syt12, Syt3, Syt4, Sytl2, Syvn1,
Szrd1, Tab1, Tacc1, Tacc2, Taco1, Tada2a, Tada3, Taf11, Taf15, Taf1c, Taf1d, Taf3, Taf5, Taf5l, Taf6, Taf6l, Taf8, Tafa2, Tagln2, Tal1, Tamm41, Tango6, Tank, Taok1, Taok2,
Tap1, Tap2, Tapbp, Tarbp1, Tarbp2, Tardbp, Tars1, Tars2, Tas2r137, Tas2r4, Tas2r41, Tasp1, Tatdn1, Tatdn3, Tax1bp1, Tax1bp3, Tbc1d1, Tbc1d10c, Tbc1d12, Tbc1d14, Tbc1d16, Tbc1d17, Tbc1d24, Tbc1d25, Tbc1d31,
Tbc1d7, Tbc1d8b, Tbc1d9, Tbca, Tbcb, Tbcc, Tbce, Tbck, Tbk1, Tbl1x, Tbl1xr1, Tbl3, Tbp, Tbpl1, Tbrg4, Tbx18, Tbx3, Tcaf1, Tcaim, Tcea2, Tceal1, Tceanc2, Tcerg1, Tcf12, Tcf24,
Tcf3, Tcf4, Tchh, Tcof1, Tcp1, Tcp11, Tcp11l2, Tctn1, Tdo2, Tdp2, Tdrd3, Tdrd5, Tdrd9, Tdrkh, Tdrp, Tead3, Tec, Tecpr2, Tecr, Tecta, Tedc2, Tef, Tefm, Telo2, Ten1,
Tenm3, Tenm4, Tent2, Tent4a, Tent4b, Terf2, Tes, Tesk2, Tesmin, Tet1, Tet3, Tex264, Tex30, Tex9, Tfb1m, Tfb2m, Tfcp2, Tfdp2, Tfe3, Tfeb, Tfg, Tfip11, Tfpi, Tfpt, Tfrc,
Tgds, Tgfb1, Tgfb2, Tgfbr3, Tgfbrap1, Tgif1, Tgm2, Tgtp1, Tgtp2, Thada, Thap1, Thap2, Thap3, Thap7, Thbs1, Thbs2, Them4, Them6, Themis3, Thnsl1, Thnsl2, Thoc1, Thoc6, Thra, Thrap3,
Thsd1, Thumpd1, Thumpd3, Thyn1, Ticam1, Ticam2, Tigd2, Tigd3, Timeless, Timm10, Timm13, Timm17a, Timm21, Timm22, Timm23, Timm44, Timm50, Timm8b, Tinagl1, Tinf2, Tiprl, Tirap, Tjap1, Tjp2, Tk1,
Tkt, Tlcd4, Tle1, Tle2, Tle3, Tle6, Tlk2, Tlx2, Tlx3, Tm7sf2, Tm7sf3, Tm9sf1, Tm9sf4, Tma16, Tma7, Tmbim1, Tmbim4, Tmbim6, Tmcc1, Tmcc2, Tmco4, Tmco6, Tmed1, Tmed2, Tmed3,
Tmed5, Tmem101, Tmem106c, Tmem11, Tmem126a, Tmem127, Tmem131l, Tmem132a, Tmem132b, Tmem132c, Tmem135, Tmem138, Tmem143, Tmem14a, Tmem151a, Tmem160, Tmem161a, Tmem164, Tmem165, Tmem167b, Tmem175, Tmem177, Tmem178b, Tmem179b, Tmem183a,
Tmem184a, Tmem184b, Tmem19, Tmem192, Tmem198b, Tmem203, Tmem209, Tmem216, Tmem217, Tmem218, Tmem220, Tmem221, Tmem222, Tmem223, Tmem231, Tmem232, Tmem242, Tmem25, Tmem253, Tmem256, Tmem270, Tmem271rt, Tmem33, Tmem43, Tmem50b,
Tmem54, Tmem59, Tmem60, Tmem63a, Tmem64, Tmem65, Tmem74, Tmem79, Tmem80, Tmem87a, Tmem87b, Tmem8b, Tmem9, Tmem94, Tmem9b, Tmod3, Tmod4, Tmpo, Tmprss11g, Tmsb10, Tmt1a, Tmtc1, Tmtc3, Tmtc4, Tmx1,
Tmx4, Tnfaip3, Tnfaip8, Tnfrsf11b, Tnfrsf12a, Tnfrsf13b, Tnfrsf1a, Tnfrsf1b, Tnfrsf21, Tnfsf13, Tnfsf13b, Tnfsf9, Tnik, Tnk2, Tnks, Tnks2, Tnni3k, Tnnt1, Tnpo1, Tnpo2, Tnpo3, Tnrc6c, Tns1, Tns2, Tns3,
Tns4, Tob2, Toe1, Togaram1, Tollip, Tom1l2, Tomm20, Tomm20l, Tomm22, Tomm40, Tomm6, Tomm7, Top1mt, Top2a, Top3a, Top3b, Top6bl, Topbp1, Topors, Tor1a, Tor1aip1, Tor1aip2, Tor2a, Tor3a, Tor4a,
Tox4, Tpd52, Tpd52l1, Tpk1, Tpm1, Tpm2, Tpm3, Tpmt, Tppp, Tpr, Tpra1, Tprkb, Tprn, Tpsg1, Tpst1, Tpst2, Tpt1, Tra2a, Tra2b, Trabd, Trabd2b, Tradd, Traf1, Traf2, Traf3ip2,
Traf4, Traf5, Traf6, Traf7, Traj30, Traj32, Traj33, Traj45, Traj46, Traj52, Trak2, Trap1, Trappc2b, Trappc3, Trappc3l, Trappc4, Trappc6a, Trappc6b, Trappc8, Trappc9, Trav3-4, Trex1, Trf, Triap1, Trib1,
Trib3, Trim11, Trim14, Trim2, Trim23, Trim25, Trim26, Trim37, Trim39, Trim41, Trim44, Trim46, Trim47, Trim56, Trim59, Trim69, Trim8, Trio, Trip10, Trip12, Trip6, Trmo, Trmt1, Trmt10b, Trmt10c,
Trmt11, Trmt13, Trmt2a, Trmt44, Trmt6, Trmt9b, Trmu, Trnau1ap, Trnt1, Tro, Troap, Trp53, Trp53bp1, Trp53i13, Trp53inp1, Trp53rkb, Trpc3, Trpc4ap, Trpm1, Trpm2, Trpm4, Trpm7, Trps1, Trpv2, Trpv4,
Trub1, Trub2, Tsacc, Tsc2, Tsc22d2, Tsc22d4, Tsen34, Tsga10ip, Tsku, Tsn, Tsnaxip1, Tspan1, Tspan12, Tspan15, Tspan17, Tspan18, Tspan2, Tspan31, Tspan5, Tspan6, Tspo, Tspoap1, Tspyl2, Tsr1, Tsr3,
Tssc4, Tst, Tstd3, Ttbk2, Ttc1, Ttc16, Ttc17, Ttc23, Ttc28, Ttc3, Ttc33, Ttc38, Ttc39a, Ttc39b, Ttc39d, Ttc4, Ttc5, Tti2, Ttk, Ttl, Ttll12, Ttll4, Ttll7, Ttll8, Ttll9,
Tuba1a, Tuba4a, Tubb2b, Tubb4b, Tubb5, Tube1, Tubg1, Tubgcp3, Tubgcp4, Tubgcp5, Tubgcp6, Tuft1, Tulp4, Tusc2, Tut1, Tut7, Tvp23a, Twf1, Txk, Txlna, Txlng, Txn1, Txn2, Txndc11, Txndc15,
Txndc17, Txnl4b, Txnrd1, Txnrd2, Tyro3, Tyw2, Tyw3, Tyw5, U2af2, U2surp, Uaca, Uap1l1, Uba1, Uba5, Uba7, Ubac1, Ubac2, Ubap2, Ubap2l, Ubb, Ube2a, Ube2b, Ube2d3, Ube2e3, Ube2f,
Ube2g1, Ube2g2, Ube2h, Ube2i, Ube2j1, Ube2j2, Ube2k, Ube2l6, Ube2n, Ube2o, Ube2q1, Ube2v1, Ube2z, Ube3c, Ube4a, Ube4b, Ubl3, Ubl5, Ubl7, Ublcp1, Ubn2, Ubox5, Ubqln4, Ubr2, Ubr3,
Ubr4, Ubtd1, Ubxn2a, Ubxn2b, Ubxn6, Uchl5, Uck2, Ucp1, Uevld, Ufl1, Ufsp2, Ugdh, Uggt1, Ugt2b35, Uhrf1, Uhrf2, Ulk1, Ulk2, Unc119, Unc119b, Unc13a, Unc13b, Unc13d, Unc45a, Unc50,
Ung, Unk, Unkl, Upf2, Upf3a, Upk3bl, Uprt, Uqcc1, Uqcc2, Uqcc3, Uqcc4, Uqcr11, Uqcrb, Uqcrc1, Uqcrc2, Uqcrh, Uqcrq, Urgcp, Urm1, Urod, Usb1, Ush2a, Ushbp1, Usp10, Usp11,
Usp12, Usp19, Usp2, Usp20, Usp21, Usp22, Usp28, Usp31, Usp33, Usp39, Usp43, Usp45, Usp47, Usp49, Usp5, Usp54, Usp8, Usp9x, Uspl1, Utp15, Utp18, Utp20, Utp25, Utp3, Utp4,
Utp6, Utrn, Uvssa, Uxs1, V1ra8, Vamp1, Vamp4, Vapa, Vars1, Vars2, Vasp, Vcf2, Vcpip1, Vdac2, Vdr, Vegfb, Vezt, Vim, Vipas39, Vipr1, Vkorc1, Vma12, Vmac, Vmp1, Vopp1,
Vpreb1a, Vps13a, Vps13b, Vps16, Vps18, Vps25, Vps26b, Vps26c, Vps28, Vps35l, Vps36, Vps37c, Vps45, Vps4a, Vps4b, Vps50, Vps51, Vps53, Vps54, Vps8, Vrk2, Vsir, Vstm5, Vta1, Vti1a,
Vwa8, Vwce, Vwf, Wapl, Wars1, Wars2, Wasf1, Wasf3, Washc1, Washc2, Washc3, Washc5, Wbp1l, Wbp2, Wdfy1, Wdfy3, Wdpcp, Wdr1, Wdr11, Wdr12, Wdr18, Wdr19, Wdr24, Wdr25, Wdr26,
Wdr3, Wdr31, Wdr36, Wdr37, Wdr38, Wdr4, Wdr43, Wdr45, Wdr45b, Wdr47, Wdr5, Wdr53, Wdr54, Wdr55, Wdr59, Wdr70, Wdr73, Wdr74, Wdr75, Wdr76, Wdr77, Wdr83, Wdr83os, Wdr86, Wdr91,
Wdsub1, Wdtc1, Whrn, Wif1, Wipi1, Wls, Wnk2, Wnt1, Wnt10a, Wnt10b, Wnt5a, Wnt5b, Wnt7b, Wrap53, Wrn, Wsb2, Wtap, Wwox, Wwp1, Wwp2, Xab2, Xiap, Xkr8, Xpa, Xpnpep1,
Xpo1, Xpo6, Xpot, Xpr1, Xrcc4, Xrn1, Xtbd1, Xylb, Xylt1, Yap1, Yars1, Ybx2, Ybx3, Yif1b, Yipf1, Yipf2, Yipf4, Yju2, Ylpm1, Yme1l1, Yod1, Ypel5, Ythdc1, Ythdf2, Ywhab,
Ywhae, Ywhag, Ywhaz, Yy1, Yy2, Zbed6, Zbtb1, Zbtb10, Zbtb14, Zbtb2, Zbtb25, Zbtb33, Zbtb34, Zbtb35, Zbtb38, Zbtb39, Zbtb40, Zbtb41, Zbtb43, Zbtb45, Zbtb47, Zbtb48, Zbtb5, Zbtb7a, Zbtb7b,
Zbtb8os, Zc3h10, Zc3h11a, Zc3h14, Zc3h4, Zc3h6, Zc3hav1l, Zc3hc1, Zc4h2, Zcchc10, Zcchc3, Zcchc4, Zcchc8, Zcrb1, Zcwpw1, Zdhhc14, Zdhhc16, Zdhhc18, Zdhhc3, Zdhhc4, Zdhhc5, Zdhhc6, Zeb1, Zfand1, Zfand2b,
Zfas1, Zfc3h1, Zfhx2, Zfhx3, Zfhx4, Zfp1, Zfp106, Zfp109, Zfp11, Zfp111, Zfp113, Zfp119a, Zfp12, Zfp13, Zfp143, Zfp148, Zfp174, Zfp184, Zfp185, Zfp212, Zfp213, Zfp217, Zfp229, Zfp235, Zfp236,
Zfp239, Zfp24, Zfp248, Zfp26, Zfp263, Zfp266, Zfp277, Zfp282, Zfp296, Zfp300, Zfp318, Zfp319, Zfp324, Zfp334, Zfp354a, Zfp354c, Zfp36, Zfp365, Zfp367, Zfp36l2, Zfp37, Zfp385a, Zfp386, Zfp39, Zfp398,
Zfp407, Zfp408, Zfp41, Zfp414, Zfp418, Zfp420, Zfp423, Zfp426, Zfp438, Zfp446, Zfp451, Zfp457, Zfp458, Zfp467, Zfp472, Zfp493, Zfp507, Zfp51, Zfp516, Zfp521, Zfp523, Zfp524, Zfp526, Zfp54, Zfp560,
Zfp563, Zfp568, Zfp57, Zfp579, Zfp60, Zfp606, Zfp607b, Zfp609, Zfp62, Zfp622, Zfp623, Zfp639, Zfp64, Zfp646, Zfp65, Zfp654, Zfp658, Zfp661, Zfp668, Zfp677, Zfp68, Zfp687, Zfp688, Zfp689, Zfp691,
Zfp692, Zfp696, Zfp704, Zfp715, Zfp729a, Zfp738, Zfp740, Zfp747l1, Zfp748, Zfp763, Zfp764l1, Zfp770, Zfp777, Zfp786, Zfp787, Zfp788, Zfp809, Zfp81, Zfp810, Zfp830, Zfp84, Zfp85, Zfp850, Zfp866, Zfp871,
Zfp872, Zfp90, Zfp91, Zfp93, Zfp94, Zfp948, Zfp949, Zfp950, Zfp952, Zfp953, Zfp959, Zfp960, Zfp963, Zfp994, Zfpl1, Zfpm2, Zfr2, Zfyve26, Zfyve9, Zgpat, Zic4, Zkscan14, Zkscan16, Zkscan17, Zkscan5,
Zmpste24, Zmym1, Zmym2, Zmym3, Zmym4, Zmym6, Zmynd11, Zmynd12, Zmynd15, Znfx1, Znhit3, Znrf1, Zpbp2, Zpr1, Zranb3, Zscan10, Zscan12, Zscan22, Zscan25, Zscan29, Zswim1, Zswim3, Zswim4, Zswim6, Zswim8,
Zup1, Zwint, Zyg11b, Zyx, Zzef1, Zzz3
